microRNA set: ZNF689
Species: Homo sapiens
Database: miEAA, miRTarBase mature

microRNAs (63):
hsa-miR-106b-3p, hsa-miR-1229-5p, hsa-miR-1255b-2-3p, hsa-miR-1305, hsa-miR-17-5p, hsa-miR-1827, hsa-miR-185-3p, hsa-miR-1910-3p, hsa-miR-197-5p, hsa-miR-204-3p, hsa-miR-204-5p, hsa-miR-211-5p, hsa-miR-3132, hsa-miR-3176, hsa-miR-3192-5p, hsa-miR-326, hsa-miR-335-5p, hsa-miR-3661, hsa-miR-3667-3p, hsa-miR-3908, hsa-miR-4268, hsa-miR-4271, hsa-miR-4283, hsa-miR-4314, hsa-miR-4489,
hsa-miR-4506, hsa-miR-4646-5p, hsa-miR-4650-3p, hsa-miR-4714-3p, hsa-miR-4722-3p, hsa-miR-4725-3p, hsa-miR-4747-5p, hsa-miR-4755-5p, hsa-miR-4802-5p, hsa-miR-493-3p, hsa-miR-498-5p, hsa-miR-5006-3p, hsa-miR-5193, hsa-miR-5196-5p, hsa-miR-5197-3p, hsa-miR-6077, hsa-miR-619-5p, hsa-miR-623, hsa-miR-627-3p, hsa-miR-631, hsa-miR-6506-5p, hsa-miR-6511a-5p, hsa-miR-6514-5p, hsa-miR-660-3p, hsa-miR-6727-3p,
hsa-miR-6734-3p, hsa-miR-6747-3p, hsa-miR-6780b-5p, hsa-miR-6783-5p, hsa-miR-6824-5p, hsa-miR-6832-3p, hsa-miR-6852-5p, hsa-miR-6880-5p, hsa-miR-6894-5p, hsa-miR-7154-3p, hsa-miR-765, hsa-miR-766-5p, hsa-miR-7851-3p
